Transcription factor: ZBTB24 (zinc finger and BTB domain containing 24)
Species: Homo sapiens
Database: ChEA3 tissue library, all tissues
Content: genes co-expressed with the factor in samples of this tissue

Co-expressed genes (300):
RP5-1041C10.3, PIP4K2B, GPATCH8, RP11-19G24.2, TCAF2P1, LATS1, TUT7, KIR2DL4, PPP1R15B, ASTN1, CD101, ZNF554, ODR4, CHDH, CEACAM21, RP3-461F17.1, CTD-2027I19.2, PTPN4, DEPDC5, PLEKHH2, FIP1L1, RPL35AP3, SRSF7, PPP4R3A, STK4,
STAM, NPM1P32, SUPT16H, CCDC171, NUP153, AASDH, TRPM7, ZNF267, SELENOI, ZNF281, NSD1, SP140, ATP11B, MDN1, DDX18, SPIDR, KCTD9P4, UHMK1, TTC21B, SCAF8, ZNF525, FCF1P6, TRAPPC10, GABPA, LRRC8B,
USP7, PELI2, RNF112, AHCTF1, SUZ12, ANAPC1, HLA-DOA, BICD1, HEATR1, BTLA, RP11-611O2.2, STK17A, SLC4A7, QSER1, GVINP1, PNPLA5, CARD11, ICE1, AC016716.1, HELLS, CCDC191, QTRT2, MTRF1, NRIP2, CBLL1,
HSPA8P11, NR2C2, ATM, IKZF1, AC007560.1, RP11-124L9.2, VKORC1L1, SH3BP5, ITGA4, CDK12, GPBP1L1, IL21R, KMT2C, RBM27, TATDN2P2, DOCK8, TMEM131L, CYTIP, SDE2, EEF1A1P4, NUFIP2, RBM19, TAF4B, CEP350, NUP98,
RBM28, TRGJP2, RUFY2, LY75, RFX7, IL9, POLH, FASTKD1, CHD1, DDX21, SPG11, BSND, RPL35AP23, RP11-446P9.1, OGT, CXCR5, PTPRC, SMCHD1, CHML, LECT2, WAPL, TPP2, CDC14A, DOCK2, BCL2,
ZFAT, CRLF3, PIM2, ORC2, TRNT1, CD5, RLIM, GSX1, RP11-84H6.1, PRP4K, FAM13B, PIK3CD, BCLAF1, UTP20, KDM2B, CCDC88C, DOCK11, AC017035.2, TRAF3IP3, RANBP2, MSL2, FCMR, HNRNPA1P76, UBR5, MYCBP2,
ZNF101, ALPK1, SRSF10, G3BP1, VCPIP1, RBM15, NOL8, CEP63, CYLD, MTX3, PSMA2P3, P2RY10, ITSN2, RNF169, RP11-343C2.10, MAP4K1, CYTH1, BLK, SCAF11, EMB, SF3B1, RP11-705C15.2, RPRD2, WBP11, CEP95,
QTMAN, SLC38A1, OSGEP, NIPBL, JMJD1C, ARID2, CNOT1, HCLS1, THADA, ETS1, RESF1, SMG1, LRIG2, TRBC2, TUBGCP4, CARMIL2, TASOR2, OTUD4, NOM1, PAX5, PARP8, CCDC117, PSME4, MCM9, USP34,
NPM1P27, BIRC6, SP3, ZFP69B, NOP58, KRR1, URB2, PABPC1P1, HNRNPU, USP9X, NAA25, ZBTB37, SERBP1, RFWD3, PMM2, NCKAP1L, NLRC5, TRAPPC6B, TAF5L, WDR43, LTV1, IRF4, MCOLN2, SEPTIN1, AC098826.5,
SLC12A6, EP300, PRKCH, PGBD2, LNPEP, CENPH, OTULIN, ZBTB11, HSPD1P11, ASXL2, TOPBP1, NLRC3, UHRF2, STARD5, SFPQ, GEN1, CD19, CSK, PHIP, SIDT1, ATR, AC255093.2, NIN, MARS2, ZZZ3,
ADPGK, BACH1, VPS13C, UTP14A, TOE1, RPL12P11, EXOC8, USP24, NOLC1, PRKDC, RPS6KA3, RIC1, CLEC17A, LRRFIP1, TTF2, RCSD1, PLCL2, TMC8, TRAF5, IKZF3, BRIX1, CLK1, DDI2, HECW1, VN2R17P,
RP11-157K17.5, CTD-3148I10.9, BMS1, PDE3B, PPP1CC, LCP1, SIN3A, ROCK1, RGPD5, CPSF2, RPL21P32, SYNCRIP, RHOH, SPATA31H1, ZNF548, GS1-44D20.1, KATNBL1P6, MBNL1, NPM1P10, EIF4B, FNBP1, FCF1P7, MALT1, PPTC7, WDR82
